Gene set: MP_ABNORMAL_HIPPOCAMPUS_PYRAMIDAL_CELL_MORPHOLOGY
Species: Mus musculus
Database: MSigDB 2026.2.Mm, Mammalian Phenotype Ontology
Description: any structural anomaly of a multipolar projection neuron in the hippocampus pyramidal cell layer; pyramidal cells have a pyramid-shaped soma with the apex and an apical dendrite pointed toward the pial surface and other dendrites and an axon emerging from the base; the axons may have local collaterals but also project outside their cortical region
Exact source: MP:0009940

Members (55):
Abi2 Adgrb1 Ap5z1 Apc2 Atp1a3 C1qa Cacng8 Caln1 Cd81 Cdh2 Cdk5r1 Clcn3 Clcn7 Cln3 Cpeb3 Crmp1 Csf1 Ctnna2 Dab1 Dlg4 Dpysl4 Efna3 Ehmt1 Eif4ebp2 Epg5
Fmr1 Fus Fyn Gmppa Hdac2 Ireb2 Islr2 Kalrn Kcnj6 Klf7 Klk8 Lyst Mapt Ndel1 Nr4a3 Pik3r4 Pou1f1 Pten Shank1 Slc1a2 Spg11 Stam Susd4 Syn1 Syngap1
Trib2 Tuba1a Usp14 Ythdf1 Ywhaz
